# cell-cell adhesion

Organism: Candidozyma auris
Source: Gene Ontology annotations
Aspect: biological process
Evidence codes: IMP mutant phenotype

The attachment of one cell to another cell via adhesion molecules.

Genes annotated directly (2):
- ALS5: acts upstream of or within, IMP PMID:40595627
- B9J08_000675: acts upstream of or within, IMP PMID:40595627

Identifier: GO:0098609
Parent terms: is a cell adhesion
